CCDC122 (Homo sapiens): relations recorded in curated interaction databases

CCDC122 interacts with BORCS6 (IntAct/BioGRID) [PMID 26186194, 28514442, 33961781]; CCDC172 (IntAct/BioGRID) [PMID 28514442, 33961781]; EXOC1 (IntAct/BioGRID) [PMID 28514442]; FAM167A (IntAct/BioGRID) [PMID 28514442, 33961781]; NCKAP5L (IntAct/BioGRID) [PMID 27173435]; PKN3 (IntAct/BioGRID) [PMID 27173435]; S100A2 (BioGRID) [PMID 33961781]; SYCE1 (BioGRID) [PMID 33961781]; TFPT (IntAct/BioGRID) [PMID 27173435].